# glycerol metabolic process (GO:0006071)

Organism: Homo sapiens
Source: miEAA, GO Annotations indirect mature

microRNAs (229):
hsa-miR-5692c hsa-miR-8053 hsa-miR-6084 hsa-miR-374a-5p hsa-miR-6833-3p hsa-miR-181a-5p hsa-miR-6732-3p hsa-miR-23a-5p hsa-miR-4802-3p hsa-miR-525-5p hsa-miR-4793-3p hsa-miR-5692b hsa-miR-6807-5p hsa-miR-6895-3p hsa-miR-6736-3p hsa-miR-619-5p hsa-miR-6778-3p hsa-miR-661 hsa-miR-3135b hsa-miR-4489 hsa-miR-5571-5p hsa-miR-215-5p hsa-miR-192-5p hsa-miR-548ab hsa-miR-7110-3p
hsa-miR-516a-3p hsa-miR-1207-3p hsa-miR-124-3p hsa-miR-4722-3p hsa-miR-548ap-3p hsa-miR-1343-3p hsa-miR-516b-3p hsa-miR-766-3p hsa-miR-130b-5p hsa-miR-6742-3p hsa-miR-548b-5p hsa-miR-508-5p hsa-miR-7703 hsa-miR-4639-3p hsa-miR-603 hsa-miR-548d-5p hsa-miR-6790-3p hsa-miR-181d-5p hsa-miR-181b-5p hsa-miR-593-3p hsa-miR-10b-5p hsa-miR-4752 hsa-miR-6849-3p hsa-miR-4772-3p hsa-miR-5572
hsa-miR-548ar-5p hsa-miR-3674 hsa-miR-5693 hsa-miR-4685-3p hsa-miR-182-5p hsa-miR-6878-3p hsa-miR-146b-3p hsa-miR-4279 hsa-miR-6720-5p hsa-miR-3157-3p hsa-miR-3190-3p hsa-miR-548as-5p hsa-miR-3652 hsa-miR-548t-3p hsa-miR-339-5p hsa-miR-7151-3p hsa-miR-3173-5p hsa-miR-4753-3p hsa-miR-548i hsa-miR-3187-5p hsa-miR-548a-5p hsa-miR-504-3p hsa-miR-6799-3p hsa-miR-132-3p hsa-miR-890
hsa-miR-6516-3p hsa-miR-512-3p hsa-miR-4289 hsa-miR-548ae-5p hsa-miR-4454 hsa-miR-4659a-3p hsa-miR-6890-3p hsa-miR-1281 hsa-miR-633 hsa-miR-26b-5p hsa-miR-3180-5p hsa-miR-7162-5p hsa-miR-4284 hsa-miR-4421 hsa-miR-367-5p hsa-miR-1285-3p hsa-miR-4302 hsa-miR-548w hsa-miR-498-5p hsa-miR-4676-3p hsa-miR-4260 hsa-miR-6783-3p hsa-miR-6814-5p hsa-miR-5698 hsa-miR-6076
hsa-miR-6747-3p hsa-miR-6727-3p hsa-miR-7-5p hsa-miR-3121-5p hsa-miR-627-3p hsa-miR-5089-5p hsa-miR-16-5p hsa-miR-548ak hsa-miR-548ay-5p hsa-miR-548av-5p hsa-miR-644a hsa-miR-6833-5p hsa-miR-548l hsa-miR-143-5p hsa-miR-1915-5p hsa-miR-452-5p hsa-miR-6499-3p hsa-miR-3649 hsa-miR-7976 hsa-miR-548c-5p hsa-miR-4638-5p hsa-miR-6787-3p hsa-miR-6077 hsa-miR-548j-5p hsa-miR-6728-3p
hsa-miR-6512-3p hsa-miR-450a-2-3p hsa-miR-615-3p hsa-miR-7845-5p hsa-miR-23b-5p hsa-miR-5699-3p hsa-miR-4757-5p hsa-miR-369-3p hsa-miR-6749-3p hsa-miR-559 hsa-miR-4695-3p hsa-miR-6791-3p hsa-miR-670-3p hsa-miR-943 hsa-miR-6740-5p hsa-miR-93-5p hsa-miR-3617-3p hsa-miR-181c-5p hsa-miR-548y hsa-miR-1304-3p hsa-miR-612 hsa-miR-6809-3p hsa-miR-4659b-3p hsa-miR-3194-5p hsa-miR-122-5p
hsa-miR-548ay-3p hsa-miR-4768-5p hsa-miR-4423-5p hsa-miR-548h-5p hsa-miR-548ap-5p hsa-miR-939-3p hsa-miR-4668-5p hsa-miR-6821-3p hsa-miR-892c-3p hsa-miR-4470 hsa-miR-4438 hsa-miR-2115-5p hsa-miR-6501-3p hsa-miR-1247-3p hsa-miR-21-5p hsa-miR-4430 hsa-miR-4731-5p hsa-miR-548o-5p hsa-miR-135b-3p hsa-miR-6501-5p hsa-miR-3691-3p hsa-miR-196a-3p hsa-miR-4449 hsa-miR-6873-3p hsa-miR-520h
hsa-miR-548aa hsa-miR-186-3p hsa-miR-520g-3p hsa-miR-10a-5p hsa-miR-145-3p hsa-miR-548as-3p hsa-miR-6741-3p hsa-miR-6845-3p hsa-miR-3160-5p hsa-miR-4287 hsa-miR-6860 hsa-miR-548c-3p hsa-miR-548aq-5p hsa-miR-6504-3p hsa-miR-99a-5p hsa-miR-744-3p hsa-miR-6717-5p hsa-miR-6852-5p hsa-miR-520a-5p hsa-miR-548au-5p hsa-miR-548k hsa-miR-660-3p hsa-miR-548am-5p hsa-miR-6744-3p hsa-miR-4485-5p
hsa-miR-7156-3p hsa-miR-548bb-5p hsa-miR-1307-3p hsa-miR-6829-3p hsa-miR-6797-3p hsa-miR-1227-5p hsa-miR-1976 hsa-miR-4283 hsa-miR-874-3p hsa-miR-548at-3p hsa-miR-1206 hsa-miR-340-5p hsa-miR-185-3p hsa-miR-5088-3p hsa-miR-4684-5p hsa-miR-891a-3p hsa-miR-8054 hsa-miR-3670 hsa-miR-150-5p hsa-miR-6875-3p hsa-miR-6506-5p hsa-miR-6817-3p hsa-miR-4252 hsa-miR-6748-3p hsa-miR-5589-5p
hsa-miR-5189-5p hsa-miR-6818-3p hsa-miR-548ad-5p hsa-miR-374b-5p
